pseudouridine synthase activity
Dictyostelium discoideum, Gene Ontology annotations

Catalysis of the reaction: a uridine in RNA = a pseudouridine in RNA. Conversion of uridine in an RNA molecule to pseudouridine by rotation of the C1'-N-1 glycosidic bond of uridine in RNA to a C1'-C5.

Identifier: GO:0009982
Parent terms: is a intramolecular transferase activity
Child terms with annotated genes: tRNA pseudouridine synthase activity (6)
Aspect: molecular function
Evidence codes: IBA biological aspect of ancestor; IEA electronic annotation; ISS sequence or structural similarity

Genes annotated directly (1):
- pus3 (tRNA pseudouridylate synthase): enables, IEA; ISS

Genes annotated directly: enables, IEA (6):
DDB_G0267794, DDB_G0276449, DDB_G0281619, DDB_G0283061, DDB_G0286567, pus1

Genes annotated directly: enables, IEA; IBA (8):
- DDB_G0271796 (pseudouridine synthase family protein)
- DDB_G0280463 (hypothetical protein)
- DDB_G0282961 (hypothetical protein)
- DDB_G0281097 (pseudouridine synthase family protein)
- DDB_G0285543 (hypothetical protein)
- DDB_G0277359 (hypothetical protein)
- nola4 (DKCLD domain-containing protein)
- pus7 (tRNA pseudouridine synthase D)
